# Ulcerative Colitis Or Crohn'S

Organism: Homo sapiens
Source: Harmonizome dataset DisGeNET Gene-Disease Associations
Set type: disease
Association: gene-disease associations curated from genetic association studies
Measurement: genetic association by data aggregation from genome-wide association and other genetic association studies

Genes (15):
CCL2 CD14 CRP DLG5 EBI3 ICAM1 IL18 MMP2 MMP3 NOD1 NOD2 ST14 TFF1 TLR9 TP53

Link: https://www.disgenet.org/browser/0/1/0/C3843756
